# positive regulation of glycogen catabolic process

Organism: Gallus gallus
Source: Gene Ontology annotations
Aspect: biological process
Evidence codes: IEA electronic annotation

Any process that activates or increases the frequency, rate or extent of the chemical reactions and pathways resulting in the breakdown of glycogen.

Genes annotated directly (1):
- PHKA1 (phosphorylase kinase regulatory subunit alpha 1): involved in, IEA

Identifier: GO:0045819
Synonyms: positive regulation of glycogen breakdown; positive regulation of glycogen catabolism; positive regulation of glycogen degradation; positive regulation of glycogenolysis; up regulation of glycogen catabolic process; up-regulation of glycogen catabolic process
Parent terms: is a regulation of glycogen catabolic process; is a positive regulation of catabolic process; is a positive regulation of glycogen metabolic process
Regulates: positively regulates glycogen catabolic process
